Organism: Mus musculus (genes given as human orthologs)
Source: Harmonizome dataset Allen Brain Atlas Adult Mouse Brain Tissue Gene Expression Profiles
Set type: tissue
Association: gene-tissue associations by differential expression of gene across tissues
Measurement: gene expression by in situ hybridization

High expression (471):
SLC22A24, BNC1, BCORL1, ULBP1, SNRNP27, KCNU1, CNOT9, FBXO22, CBR4, PIF1, MBD1, EFNB1, TRAF1, KLK9, BLNK, PGBD1, SLC75A1, PCDH19, MBLAC2, PTPRC, CCDC154, EPB42, B4GALNT3, HOOK1, SLC22A14,
ZFP92, TFDP1, ZNF830, SCML4, MDP1, TBC1D13, DEFB116, NCF1, PCSK9, ARAF, KIF23, SSBP2, CPA4, PNMT, PRR3, SLC15A1, BST1, IZUMO3, GCM2, ANKLE2, POLR2K, ALG14, PTBP3, ARHGAP19, PRPH2,
L2HGDH, ACOT12, FAM110C, BCL2L2, ASCC2, KCNK18, INS, ZNF280B, SBSN, MBTD1, PLA2G5, CDC14B, QTRT1, TEX10, UBTF, ZNF613, RUNX3, ACTG1, XPOT, KRT39, BCL3, SLCO2B1, RGL1, NPAT, HNF1B,
LOC102723545, NIFK, USPL1, NR2F1, DKC1, KCTD11, FLOT1, SLC22A25, BBOF1, NXPH3, OTOF, ZNF473, EXOC7, CPS1, RRS1, APOB, FOXO1, SHPK, DIABLO, LYPD1, MXD4, DDX27, HDAC4, CCDC42, IKZF3,
EIF4A2, SLC25A22, BET1L, CZIB, EFNA1, APOM, ACTRT3, EFTUD2, NAGK, TAF5L, CHL1, CYP2U1, SERP2, DNAJB11, IPO7, HTR7, CHEK1, PRSS16, PTPN6, CCDC83, WDR76, LANCL2, TAS1R2, IL24, HSBP1,
CPNE2, VPS54, MMRN1, HTR3A, METRNL, SLC2A10, ULK4, KBTBD7, GDF1, TXNDC9, NKAP, ATP6V1A, TCEAL5, NXNL1, VPS28, ERMAP, CXCL2, CSRNP2, TGM6, GADL1, SLC31A1, GGH, PAOX, PRPH, TEKT4,
MCAT, EIF2AK3, ZNRF2, SOX8, CD28, SMARCC1, UXS1, ACVR2A, UTP4, MEAF6, TMEM236, EIF4EBP2, ARL5B, PCNA, ARHGEF28, SCARB1, RIOK3, TLX1, SIGLEC10, ADGRA2, XRCC6, ARHGEF16, GAS2L3, MEIG1, ZNF250,
CDKN2A, LAMB3, SUPT6H, NEO1, BRIP1, ERLEC1, TEKT3, SNX18, SLC25A51, AP5M1, CYP8B1, OTOR, SIDT1, THBS3, PHC1, TMEM138, OTULINL, YAP1, PIH1D1, CRHR2, PAWR, PEX5, TRIM14, SFRP5, SLC30A2,
UCN3, RTP4, CLK2, CHCHD6, ABCA8, SHMT1, MERTK, CFAP45, CD2BP2, FBXO6, SFTPA1, EFL1, PRR23A, N4BP2L2, IRF4, FNDC3A, DHX34, CRACR2A, EIF4E3, KIF11, RAB5A, AP3D1, SERPINA6, CXCR6, PAPSS2,
MCEE, VPS26B, SCN5A, TFF3, CCDC25, TBX19, XRN1, EGLN2, FNDC4, MATR3, ADD1, CALML4, POU5F1, RSPH4A, TRUB1, CYP3A5, AP1G2, AASDH, MED30, SORCS2, STRA8, SLK, CRTC2, FBXO46, RNF214,
LRRC41, RBSN, KLF14, CRISPLD2, NRAS, P2RX7, CPA3, CRIPT, PTPN1, CLPS, RDH12, XPO7, EXD2, FER, TRIM35, CXCR5, VTI1B, CSF3R, FCGR1A, NR2E1, NUDCD3, DPP10, RPL21, CFAP276, INTS13,
SYN2, KLB, ELK3, COX7A2, OXTR, IRAK4, TPMT, RIMBP2, ZXDC, TRIQK, CEP55, RHBDD1, ADGRB3, ZNF706, ARHGEF7, CD68, MPST, CHID1, ERCC6L, ASXL3, GATD1, EPM2A, WNT7A, JADE2, USP46,
ILF2, TPK1, ZAR1, HACL2, LRPAP1, OR52B2, SLC36A3, CRYZL1, ZDHHC5, NABP2, GNG2, MAP2K1, SLC26A2, PACS1, SLC30A3, BUD13, PRXL2C, PLAGL1, PRKAR2B, MACIR, UVRAG, MINDY4, ANKRA2, DUS2, GUCY2F,
SAA1, NXPH2, SLC9A2, SPINK8, EIF2B2, GAL3ST4, H1-8, FZD2, COL7A1, DPY19L4, NOTCH1, CCDC157, HOXD4, MTPAP, RYBP, UBXN2B, FYCO1, DCAF7, PLCZ1, RETREG3, TMEM40, PCDHGA7, SEH1L, MCOLN2, PRR12,
LNX2, RBM15B, IL25, BDKRB2, ABHD17C, TMEM72, PRKRIP1, RSPO2, GMIP, NRP2, TMC3, PTBP1, CLDN14, STRC, PTH2R, TMEM98, WDR13, GABRA2, BMP3, ACP1, ZNF395, PAK3, DDA1, SOAT1, GTF2E1,
RAB24, ESCO2, PIK3R6, TMEM237, ZC3H7B, WFIKKN2, MAPK8IP2, TBC1D14, NOM1, GABRB1, NMT2, CCDC181, MRPS5, FBXL6, P2RY12, MEMO1, MSH4, OR6F1, ALCAM, IFT38, PDZRN4, B3GALNT1, SLC52A2, C9orf78, EID1,
TMEM9, SNU13, MIOS, TSSK2, DHX30, PRKACB, RPUSD1, TWIST1, SMO, VPS4A, PBXIP1, ASTN1, TCEAL9, THYN1, DKKL1, PARD6B, PLPBP, MFGE8, SLC24A3, RDH5, PIANP, KCNG3, TRPV6, HMCN1, MMP21,
SMYD1, PITX1, SWI5, SMPD4, LCMT1, RNF2, SNX12, LYRM9, UNC13B, ESR2, OR51F2, CALR, GJB4, NPC2, GPS2, EXOSC6, CLIP4, ARL6IP5, IL10RB, PPP1R9A, FBXL20, FSTL3, SHTN1, DDX42, TECTA,
TMEM221, PRKCI, MRPS17, GALNT16, DDAH2, FGF2, LMAN2L, SSR3, CXCL17, ADA, SAT2, KCTD18, FBXO16, PNRC2, CNIH3, CACNG1, OR7C2, CNGA2, MOXD1, MIS12, DRG1

Low expression (601):
MBOAT1, BCL6B, USP43, MKRN3, CRYGN, CST8, RAB33A, GHDC, FAM78B, ACYP1, PTX4, LDLRAD3, SLC20A2, LARS2, HPSE2, ITGA5, SH2D1A, PTGFR, SAMD10, FMO3, PHF5A, DACT1, DCUN1D4, CYP4F2, HORMAD1,
TSTD2, NAGS, SFN, COL4A4, TSLIG1, NT5C1A, SALL4, MAP7D3, TFAP2E, SEMA4C, ACSM4, UBASH3A, G6PD, KRTCAP3, SLC38A5, INAVA, MUL1, PRSS41, DTWD2, PAK4, GTPBP8, KLF15, MYF5, GTSE1, GSR,
TST, ANKEF1, BLOC1S4, ODAM, MCPH1, MIEF2, OR10Q1, MAB21L2, IL5RA, PMP22, CCDC120, SOWAHB, PLEK, LRIG3, SOX15, IL4I1, EIF2S2, BSND, WDPCP, PDIA5, UGT2B17, ATXN7, PAQR8, ELMOD2, SMC6,
SHCBP1, FAM163A, PBDC1, SYT15, NUP54, LIPM, SLC26A3, GPR183, UBQLNL, SOS2, HUS1, REG1A, RAD17, UFSP2, SCRT2, B4GALNT2, RPRD1B, PSEN2, RNF166, SCNM1, TMEM132C, LOC390937, YIPF7, B3GNT5, TTN,
OR4K5, STK33, ZBTB7B, TMEM185B, KCNJ8, TRMT10A, COASY, SNX19, SGCZ, UROD, SLC16A3, COX7B, RBM48, STARD9, EML3, ADPRM, PLEKHG1, PSMC2, HCAR2, KLHL1, CDADC1, ITGA2, FREY1, CNTN6, HAO1,
GLDN, UBE2D1, ABCB9, RADX, SLC12A3, BCL2L14, RHOA, CHPF, SFTPC, SOX6, PALS2, TPGS1, C18orf54, FDXACB1, PDZD7, PIR, ANXA4, FANCC, ADAD2, RPA2, KIF13A, TTF2, VASH2, DNTTIP2, GPR179,
PRPSAP2, PCYOX1L, EXOC2, CLN6, TMEM89, PRDX1, SLC39A13, HIVEP1, TREML1, PTH, CDR2L, TSN, PLA2R1, SRPRB, PSMG2, DUSP3, AKAP12, TPST2, REG3G, TBC1D8B, RBPJ, USP18, ADAMTSL3, MRPL19, OGFOD2,
GBA1, PTGDR2, SCGB3A1, UAP1, COMMD2, DCX, PUS7L, ARHGEF10L, RNF144A, CA5A, NOS2, KCNA2, S100A4, CDYL2, ERMP1, CYB5D1, SCRN2, RIMOC1, CDKN2B, MOB3B, PTAFR, H2AJ, CDC25B, STK24, TMEM169,
KIRREL2, PIK3AP1, LETM2, PGAP3, ITGA7, PPP3R2, NEU2, LRRN4, ACBD7, RDM1, MMP3, IGHMBP2, RASGEF1B, RPP30, DDX11, ZKSCAN5, TICRR, HOXA10, GUSB, MEIOB, THEMIS, LEP, PKD2L1, CCSER2, CREG2,
CLUH, PSMA6, RYK, C9orf72, FGF18, SERF2, FAM169A, ZMAT1, CCL17, CHST6, NUBP2, SPSB2, GPR141, MARVELD3, ELP1, TVP23A, TEKTL1, BACH2, MYH13, SLC37A4, HAS2, PRIMPOL, PCDHB11, SERPINF1, ARID4B,
OAT, TPD52L3, CASP9, CHCHD3, DIP2B, C1QL4, CDH19, ATRX, RBBP5, USP39, MXD3, VWA5A, LGI3, SPATA3, PAQR6, NCF4, DKK4, DDIT3, N4BP3, TTLL10, MISO1, CUBN, LRP2BP, SLAIN2, RGMA,
NOP10, LY75, COL13A1, SUCLG2, ORC4, ANXA5, MGAT5, RINT1, FAM228A, FYB1, ZNF143, DGUOK, NCKAP1, CCDC71L, PDCD1, SCGN, IKBIP, LAMTOR3, CDC50B, NKAIN3, PAX4, SLC7A6OS, TEDC1, PJVK, SCN4B,
NSD2, SLC23A2, ADAMTSL4, IBSP, DENND5B, TPRA1, AIMP1, HAL, C1orf174, LRRC3C, SRP68, DLX5, SLC71A1, POM121L2, SFXN5, PPA1, SLC23A3, TBCB, CAVIN4, CARMIL2, PDE12, LCN2, IMPDH1, GBF1, CLCN7,
PLEKHM2, ODR4, KLK6, NFE2L3, CRLF2, OXA1L, HOXB6, IFNLR1, PDCL3, CYP2R1, PANX2, CDX4, COL11A2, MAP3K4, APLP2, LRRC47, B4GALT4, DECR1, VEGFB, SLC38A2, WNT3, POLDIP2, PPP2R2C, FUT9, STIP1,
MTRFR, TCF7L1, C1orf52, SMARCD2, ZC3H6, NDUFV1, ING1, ABCC10, ENO3, SLC39A8, ZNF503, FABP12, DNAJC5B, TRIP11, PSMG3, KCNIP4, FUT7, ATP10B, TSC22D3, TMEM252, YIPF1, TMEM65, PIM3, C11orf52, KLC4,
C5orf63, TALDO1, CRBN, TBC1D15, PLEKHD1, TPCN2, PLSCR5, LHFPL6, CCR4, MMS22L, ATG3, TAS2R7, ZNF790, NIPSNAP2, MSANTD1, HERC4, COPE, ARHGAP12, LPCAT1, GJB1, NR1H2, TMEM229A, RTP2, PLCB4, FH,
UQCRFS1, FAF2, TMEM238, GGCT, KCNK15, GOLPH3, KIF13B, PKP3, PIK3CB, SLC25A39, ONECUT1, COX5A, EPYC, CLEC5A, CLVS1, SPECC1, LRCH2, SIAH1, SUFU, ZNF750, UGT2A2, MGAT4B, SPICE1, ATOSB, MAF1,
COMMD9, DISP1, PFN1, PLEKHM3, CTSE, CGAS, KCNE4, ADAT2, LRBA, MRPL46, D2HGDH, SUOX, KBTBD12, KDM4D, LRRC3B, GRHL2, PARP10, NFATC1, PTRH1, SACK1C, TMEM81, ITGAD, DLST, FAM135A, ODF4,
GPC2, BPIFA3, TMCO5A, ZFP1, OR1M1, PRDM6, KLC2, GOLGB1, CLDN7, LAYN, NAA50, PDCD2L, ASAP2, ACER3, DUSP7, TXNRD2, ATP6V1H, NKRF, TIMM44, CHSY1, C8orf74, ADSS1, NIF3L1, CFL2, SELENBP1,
CCDC184, DCTN1, MSANTD3, INTS4, CTRL, ZNF251, VWDE, TNNT2, EMC8, SLC35E2B, HR, FAM47A, ZNF106, KIF5A, ELOVL5, SULT2B1, LRRC72, NFATC2, MS4A3, SLC25A3, SNAPIN, ITGAL, ZNF827, TIMM10, ZMPSTE24,
SDAD1, DNPEP, STX6, USP50, CCDC61, PROP1, TBC1D21, EYA3, IFNGR1, MGP, TLCD3B, DSCC1, COQ3, MYC, FRY, TNFRSF13C, KLK3, CCNL1, TMEM71, ALPI, CHCHD7, ANO10, HHAT, AKAP10, MRPS28,
BEND5, TUBB3, LAMTOR4, TRMT11, APEH, UNC13C, CLDN18, PSMF1, CCDC9B, ITFG2, ERC1, FAN1, ANKRD45, PADI2, ATR, NDUFA10, ISCU, ZNF449, CLDN12, ACSS2, ABCC2, CHGA, PRPF18, DRAXIN, RIPPLY2,
PRMT7, MRPL18, P2RX2, STX8, OR1J1, PLD5, THOC7, CTF1, FBXW2, LOC100507656, METRN, KLF3, RTN4IP1, TLL2, B3GALNT2, DNAI2, CABP4, ANAPC1, ANKLE1, ATG4A, SUCLG1, LIMS1, SC5D, MEN1, MYORG,
LARP4, FAM228B, WBP2NL, PRCC, PHLPP1, PPP4C, STXBP1, CNTNAP1, ALPG, SAR1B, CPM, IQCF1, OR52L1, INPP5A, GHRH, LATS1, SNORC, SKP2, SEPTIN3, TRIM68, KCNH8, CHST7, RSAD2, SNX6, OR9Q1,
HOXD8

Gene set: intercalated amygdaloid nuclei
Discrete clusters of cells intercalated among the major amygdaloid nuclei. They stain darkly in Nissl stains and have been identified in all mammals. The main groups lie between the lateral-basolateral nuclear coplex and the central and medial nuclei. Additional cell groups have been described by some in other locations (Millhouse, O. E. The intercalated cells of the amygdala. J Comp Neurol 247: 246-271, 1986)., Groups of cells located between the lateral basolateral amygaloid nuclear complex and the central nucleus of the amygdala. They stain darkly in Nissl stains and have been identified in all mammals. (Millhouse, O. E. The intercalated cells of the amygdala. J Comp Neurol 247: 246-271, 1986) (Uber Anatomy Ontology, UBERON_0002884)
